# bladder exstrophy-epispadias-cloacal exstrophy complex

Organism: Homo sapiens
Source: Rat Genome Database disease ontology annotations
Evidence codes: IAGP association of genotype and phenotype

A physical disorder that is characterized as a spectrum of anomalies involving the urinary tract, genital tract, musculoskeletal system and sometimes the intestinal tract.

Genes annotated directly (21):
- BMP10 (bone morphogenetic protein 10): IAGP from ClinVar PMID:25741868
- CELSR3 (cadherin EGF LAG seven-pass G-type receptor 3): IAGP from ClinVar PMID:25741868
- EGFL6 (EGF like domain multiple 6): IAGP from ClinVar PMID:25741868
- EIF6 (eukaryotic translation initiation factor 6): IAGP from ClinVar PMID:25741868
- EPHA1 (EPH receptor A1): IAGP from ClinVar PMID:25741868
- INTS2 (integrator complex subunit 2): IAGP from ClinVar PMID:25741868
- KDM5B (lysine demethylase 5B): IAGP from ClinVar PMID:25741868
- LMO7 (LIM domain 7): IAGP from ClinVar PMID:25741868
- PRAMEF2 (PRAME family member 2): IAGP from ClinVar PMID:25741868
- RAB23 (RAB23, member RAS oncogene family): IAGP from ClinVar PMID:25741868
- RPL4 (ribosomal protein L4): IAGP from ClinVar PMID:25741868
- SPINT3 (serine peptidase inhibitor, Kunitz type 3): IAGP from ClinVar PMID:25741868
- TCHHL1 (trichohyalin like 1): IAGP from ClinVar PMID:25741868
- TCP11L1 (t-complex 11 like 1): IAGP from ClinVar PMID:25741868
- TMEM120B (transmembrane protein 120B): IAGP from ClinVar PMID:25741868
- TP63 (tumor protein p63): IAGP PMID:23284286
- TPSD1 (tryptase delta 1): IAGP from ClinVar PMID:25741868
- WDR81 (WD repeat domain 81): IAGP from ClinVar PMID:25741868
- WIZ (WIZ zinc finger): IAGP from ClinVar PMID:25741868
- WNT10A (Wnt family member 10A): IAGP from ClinVar PMID:22581971
- WNT11 (Wnt family member 11): IAGP from ClinVar; IAGP from ClinVar PMID:25741868

Genes annotated directly: IAGP from ClinVar (5):
- ISL1 (ISL LIM homeobox 1)
- WNT6 (Wnt family member 6)
- LRP10 (LDL receptor related protein 10)
- FZD5 (frizzled class receptor 5)
- WNT7A (Wnt family member 7A)

Further genes annotated to more specific terms (2):
- LZTR1 (leucine zipper like post translational regulator 1)
- KMT5B (lysine methyltransferase 5B)

Identifier: DOID:0080173
Synonyms: Bladder Exstrophy and Epispadias Complex; BLADDER EXSTROPHY-EPISPADIAS-CLOACAL EXTROPHY COMPLEX; exstrophy-epispadias complex
Parent terms: is a physical disorder; is a Epispadias
Child terms with annotated genes: bladder exstrophy (3)
